Organism: Canis lupus familiaris
Source: Gene Ontology annotations
Aspect: molecular function
Evidence codes: IEA electronic annotation

Genes annotated directly (1):
- SGSM2 (small G protein signaling modulator 2): enables, IEA

GO term: D-serine ammonia-lyase activity
Catalysis of the reaction: D-serine = pyruvate + NH4+.
Identifier: GO:0008721
Parent terms: is a ammonia-lyase activity
